# CTCF_WI38_hg19_1 (part 1 of 2)

Organism: Homo sapiens
Source: Harmonizome dataset ENCODE Transcription Factor Binding Site Profiles
Set type: transcription factor binding site profile
Association: gene-transcription factor binding site profile associations by binding of transcription factor near transcription start site of gene in cell line
Measurement: transcription factor DNA-binding by ChIP-seq

Genes (4880):
MIR101-1, DNAJB2, FOXQ1, P2RY2, GPALPP1, NDUFAF6, BAZ1A, RNF152, PPM1H, SMPDL3A, IGBP1, RPL32, UBAC2-AS1, TRAM1, ALPL, PPA2, LOC153684, PTPRJ, NDUFAF4, KDM5C, FAM215A, TBC1D25, CDC50CP, F10, GFER,
SSNA1, STK3, ANKRD31, TESK1, ETS2, SNRPD1, MIR1224, SPNS1, SLC9A4, TGFBR2, PBXIP1, CSNK2A2, SRSF3, SERF2, CERS1, ADNP, ACTL6A, TWF2, ZBTB47, PSMC3IP, NDUFB7, LRATD1, RNF122, NIPBL, CIAO3,
PRSS50, ZNF616, SLC25A5-AS1, MKNK2, ZNF7, ESYT2, GPCPD1, HOMER3, KRTAP5-5, GSE1, ADAMTS15, PLRG1, CXorf66, APPL2, MIR3913-1, ZNF180, MIR675, TASOR2, PNPLA4, TAF3, PPRC1, CYP26C1, ATOSA, GALNT11, LTB4R2,
SOX15, EPS8L2, CDK14, YJU2, MYOCD, LOC150776, TGFB1I1, ARG2, C1orf115, WDR70, LYL1, FDXACB1, CYC1, MTHFS, DAGLA, TNFSF12, TUBGCP2, PELO, PROKR1, CXorf58, STIM1, PDZRN3, LCA5L, NCKAP5, JADE1,
PPP3CA-DT, GCH1, GSTZ1, ING5, LMNB2, ADRA1B, MAPK1IP1L, DMAC2, RHOJ, SNORD111B, PPARG, LINC00472, KCNJ11, TMEM131, MSN, MOV10, LRRC4C, C9orf40, PLK3, SRM, FLJ36777, CAPN1, C1orf56, ZNF185, GUCY2EP,
AGO1, H1-1, RPL11, CREB3L2, SCGB1C1, TMEM170A, KLF16, STX10, KREMEN2, BDNF, TPT1, LRRC37A3, TRPC3, FAM194C, PRUNE1, PLEKHM2, DLK2, TAFA2, ZMYM2, PRP4K, ALOX12P2, HLCS, GLCE, ATP6V0E1, ADSS2,
HDHD5, TSSK6, TIPE2, COL1A2, MIR4645, MYLIP, FIG4, PCDHB15, FGF1, RTN4, EPHB2, LMTK2, ELL, H4C2, MTFP1, RPL36A-HNRNPH2, PFKFB4, OS9, PLEKHG2, ACTL8, RPRM, MPV17, TLE5, TMEM50B, CDC42SE2,
ZFP42, TMEM64, MIR142, SLC39A8, RAB33B, EFNB2, MIR125B1, WIF1, APBB2, CDH24, TPST1, IL6, VPS37D, MED11, SNORA64, MIR3687-1, IL1RAPL2, MAGEL2, ZSWIM6, MEGF10, NR2F2, PABPC4, TMEM242, AFF1, KITLG,
ISY1-RAB43, ZNF555, FES, C14orf132, RNF224, RRP9, RPS19, CCDC97, NPR1, MYRF, PCSK7, CKLF-CMTM1, MIR153-1, MDP1, CASP8, QSOX1, MS4A6E, PCDHB12, FOXE1, PRNT, EGR2, AZIN1, SELL, C20orf203, USP13,
RBBP6, VTRNA1-2, ELOA2, RELCH, NAPA, RAVER2, WARS1, OXTR, SNORD83B, CNNM2, CARMIL1, NTHL1, MAPK14, ANAPC2, MIR23AHG, TGM2, MIR1915HG, MYNN, CDK8, NXPH3, GLI1, MRPS30, RPS28, TRIB1, MYO5A,
HGFAC, ITGB3, NHS, PRSS12, CLDN1, ATN1, MAGIX, LRRC36, HS1BP3, RAET1K, PIM2, LOC100652768, PAICS, KGD4, SOST, KLHL21, CTDSPL2, RNF215, VMO1, RBM47, METTL21A, EPHB3, S100A14, GAPVD1, DSN1,
PSG5, DET1, THBS3, RECK, AHSA1, VTI1A, TBX10, ETV1, ZDHHC13, SRP54, ATP8B3, TTLL11, UIMC1, UBQLN4, PTPRF, ZNF542P, GDF5, INO80, SRD5A3, HACE1, FBXO9, FFAR1, PCDHGA3, CCDC83, POU2F3,
TADA3, RAPGEF3, GADD45G, RALB, RPS7P5, PRPH, AQP7, FZD5, CPZ, RAVER1, MRGPRX4, ZNF843, KCNK15, CCR1, ARID5A, RCOR2, OPTN, TRIM13, EMC9, ARFGAP2, BTC, STBD1, SPRED1, AVPR1A, PDGFD,
AXIN2, SMG7-AS1, CCN3, ARSA, RASGRP2, SARAF, CFAP77, MRPL57, ZFHX3, GSK3B, BCRP2, INSRR, TEDC1, CDC42BPB, ACOT13, CILK1, FAM234A, BASP1-AS1, TEX35, TCN2, ZNF354A, THRAP3, PSMG3, GALNT14, PCGF1,
SNAR-G1, ENOPH1, SAMD4B, NECTIN1, CD55, OMA1, ZBTB39, CD80, LOC401463, ATP7B, FRG1, WDR18, CLU, SIK3, GATAD2A, ILF3, PRICKLE4, MEG3, COL12A1, ROBO4, MIR365A, C19orf12, RPL39L, PLXNB3, TMEM184A,
ADAM12, ZFP36L2, DFFB, KCTD8, PSG8, FKBP7, FLJ42627, LAMA5, RTN4RL2, RAB27A, SLC20A1, CUL5, TRPT1, PUM2, VAV2, CMAHP, KIRREL1, MYOF, SERF2-C15ORF63, HBP1, TEX261, PROB1, TSEN54, MEGF9, UBE2E3,
ZNF607, MESP2, KCNJ5-AS1, INTS14, KCTD18, EHD4, IRX6, VGLL3, NPDC1, FBXL14, SNX5, RAB21, DOCK9, RBM15B, MIR3155B, KAT5, TAF1C, ESS2, MYBBP1A, DPYSL5, CAMTA2, ANXA11, CARD9, SLC36A1, NOL11,
FRMPD4, BTBD18, PNISR, ERBIN, FBXO43, MYO1B, ART4, TIGD1, ABHD4, B3GLCT, FAM162A, SLC25A10, POPDC1-AS1, NIP7, RP9, ARHGAP26, TAF7, MIR1252, AP3M2, POLM, TJP1, RAB23, SNORA13, GGNBP2, GRM8,
MRPL17, DNAAF9, NRGN, INSIG2, TMCO6, LHB, GOPC, LOC440028, SMTN, BMP1, FAM76A, CDC42EP2, SLC9A8, C4orf46, FAF1, SPHK1, LOC256880, FTSJ1, FBXL19-AS1, NUP205, NCAM2, TMSB15B, UBTF, MARCHF3, CATIP,
IFNAR2, UBE2W, HCN3, ARHGAP4, DIRAS3, EXD3, FAM8A1, KCNIP2, ACTN1, NPC2, SYT8, ANKLE1, KLLN, IL36R, INTS15, TRIM4, CHST2, KAT6B, RBM45, CSMD3, PRSS30P, MIR129-1, NDUFB11, C2CD4A, CEP350,
HS3ST1, COG8, LMBRD1, NDUFB10, ELOVL4, SRSF9, NOL4L, EYA4, RILP, PLXDC1, HS3ST3B1, MRPS2, NDUFV1, CEP85, SNORA71E, SPDL1, RNF135, SLC26A2, KIF20A, SCN3A, TMEM198, DHRS4, DDX60, MIR4677, FAR1,
EXD1, SNAR-E, SNORA24, COQ10B, GGNBP1, LPIN1, LOC100130987, TIGD3, H2BC26, PRKCSH, OLFML3, ANKRD20A2P, PPP5C, DNPEP, TMEM82, PTRHD1, MIR191, NUDT11, FIGLA, TRPC4, C11orf24, SRRT, PRR14, LPCAT4, IPO7,
LANCL2, OC90, UTP6, STK4, PPIB, SNX22, MRPS33, ADM, AGBL3, MS4A15, ABI1, C1QL4, MESTIT1, ABCC4, STRIP2, LTBP1, SNORD36C, ARL4A, ZNF445, EGR1, MIR23A, SLC66A1LP, THUMPD1, EOGT, PGAP4,
CHST12, TLCD1, VTRNA2-1, TAGLN, BIRC3, EIF3G, KCNJ18, LMBR1, CASP10, SLC1A4, RAI14, MSI1, COLEC12, GRAMD1C, GPR176, NBPF7P, PLAUR, MIR3684, GP1BA, RSPH6A, PIGZ, DNLZ, FBXO48, WFDC9, MOB1B,
SNX33, MIR22, EIF4EBP3, NQO2, NOL3, PRKCQ, PABPC1, GPR142, ZEB2-AS1, ARHGEF17, PARM1, TAMM41, EGFEM1P, CARMN, GRIK4, RASD1, SLC35B1, ADRA1D, PLEC, SIX5, TPPP3, KCNE1, RCOR3, FLJ33534, TMEM60,
RERG, ZC3H7B, LOC730668, CASKIN2, CEACAM5, DUSP16, PCDHGA1, SCMH1, PAN2, IGSF11, CDC40, ARPC1A, PTGER1, SDC1, ITPK1, TMEM31, PATZ1, TNIP2, DHRS4L1, GTF3A, KCTD12, H2AC4, CEL, POLD4, ATAD1,
TDP2, KRTAP5-10, ZNF767P, LINC00235, H2AX, MIR4740, MIR548A2, EPHB6, PLCB2, COL6A4P1, SNW1, P3H4, PLOD2, LOC643542, ZNF335, COX7B, SLTM, MIR4785, MAFB, SEMA3F, MYD88, LINC02210, ZNF622, OLFML2A, SNORD1C,
SLC5A10, IDE, CENPS, PDZD9, SH3GL1, DPY19L1, P3H2, OR8A1, SUV39H2, ELOF1, PPP4R3B, UPK2, PDGFRA, KNOP1, IPO13, LSM11, ZNF829, PCDHGB7, DNAH7, LINC00273, TLCD4-RWDD3, XYLB, PRMT3, MAF, BAZ2A,
GRK4, SLC39A14, C1orf50, TMEM185A, IGF2R, MOGS, LOC154761, DUSP23, ERMN, RNF207, RAD51D, LOC100505666, NOM1, LINC01600, IL12B, RTP3, RXFP3, PYGO2, LRRC10B, SETDB2, SNORA17B, CLIP1, NUSAP1, SETD2, UCKL1,
NCOR1, FOXA1, LETMD1, TMEM185B, DLX2, JMJD6, SAE1, FGF7, MLLT1, ANKRD50, ST3GAL5, FHL3, FERMT2, IFI27L2, SPRY2, NRIP2, FAT4, FXYD3, EIF3J, NAE1, SLC7A5P2, TBC1D14, LATS2, SMARCD1, SCRN2,
LRRC3C, SEC62, KNL1, SLC2A13, NDE1, FDPS, NPPA-AS1, ULBP3, SLC34A1, PVRIG, ADAMTS5, GALNS, ATG13, TUBB2A, MIR1181, TMCO1, THBS1, MRGPRG, NBR1, SLC7A6, ADRA2B, BCL11B, POLI, APLF, CAB39,
FOXO3, NUDT8, ADAMTS16, ARID4B, SGTA, RBPJL, MIR526A1, DNM1, DEF8, DCTD, ITGA10, SLC38A10, LGI4, GOLIM4, TUFM, SRSF8, HMOX2, ERBB3, NMRAL1, UBE2Q2P1, PPP1R42, PCCB, FHOD1, LGR6, FBXO6,
LOC100630918, ADAMTSL4, PRH1-PRR4, C3orf49, DPYSL3, ACVR1C, ZNHIT6, RUFY4, MYO1H, RPL36A, ZFP69B, RGS4, INAVA, ZNF341, THAP11, CRLF3, CNTFR, FAM225B, BCAM, ST6GALNAC2, LSMEM1, IRAK2, PRKCG, BRD3OS, GDPD1,
TNNI2, SLC6A6, DEPDC1B, MAML3, SLC7A2, NAP1L1, STK10, SLC22A17, TMCO4, MIR18A, ZNF763, ADK, RETREG2, CPNE8, KDELR1, PNPLA6, HGSNAT, NRP1, ZNF322, ZFAND4, A2ML1, SUPT3H, ITGBL1, EGLN2, TNFAIP8L2-SCNM1,
CD38, CENPO, MRPL39, BRWD1-AS1, GPR3, RNASE7, LOC389765, ASB9P1, PLSCR3, PEX10, ARHGAP22, RABGGTA, COX6C, NSFL1C, MIR4513, PAPPA, KLF4, MED14, MICAL1, ATG16L1, GJC1, PSCA, DMXL2, POU2F2, TLCD3B,
UQCR11, ATMIN, RIPK4, GORASP2, SPEF1, F5, LOC100499194, NAA50, MIR4672, GPER1, RUVBL2, LACTB2, ENOSF1, ARIH1, WDFY2, MARF1, RELT, LARP7, SLC6A9, USP3, EPHX1, MAD2L1, MIR4652, MIR630, C1orf54,
TSPOAP1, ZSCAN10, BZW1, CCDC110, COX6A1, NECTIN2, GRWD1, GLIPR2, HAUS6, NLGN1, ADSL, KIAA1328, MIR19A, DRD3, C19orf73, MIR155HG, CBS, ZKSCAN2, LINC01547, ZNF620, SDHC, FAM53B, VSTM2L, TERC, KLF1,
CCBE1, ZNF593, INCENP, MELTF-AS1, SEC24B, SLC7A7, USP47, SLC38A4, RPS3A, NRN1L, HIPK2, YPEL5, TCAM1P, STK38L, SFN, ANKRD30BL, PLPP3, TCERG1, GALT, TMEM267, SPP1, ZNF559-ZNF177, APP, MARCHF5, SH3GLB2,
ZNF417, ZNF827, THSD1P1, EPHA4, CDH4, PIGV, DNAAF1, POLR2J3, MIR4683, MIR1245A, CCDC59, LRP4, GMFB, RGS10, SNX17, NFE2L2, SKA3, KLC2, CEP43, GPRASP1, SYCP2L, MTMR3, RHOF, TMEM102, TCF7L1,
SLC18A1, AIRIM, ZNF525, RELN, FOXO1, GH1, SLC23A3, PCDHGB2, FOXD2, BRAF, LOC100268168, NHEJ1, CENPN, MIR601, FRK, CCN2, ZNF282, P2RX4, VPS35L, TM7SF3, BAIAP2L1, LXN, ANXA2P2, CNOT6L, STARD10,
SLC60A2, SNHG5, NUBP2, YTHDC2, ZNF160, KYNU, ZEB1-AS1, TAF15, LRRC4, FSD1L, GATM, CUTC, MIR4784, TTC31, DDX47, DECR1, PMPCB, REX1BD, USH1G, NEK1, HGF, MIR425, BMPR1A, SHBG, NAA40,
PTPN9, IL13, GNPDA2, UNC79, ASB8, SNORD139, SATB2, PWWP2A, ZFP36L1, ODAD4, NBN, VEGFA, ACBD4, GSTP1, MERTK, WNT9A, PCDHB18P, ACBD5, SRF, FAM107A, GCHFR, GHR, ERP29, MORN5, HMGN3,
REEP5, TBX6, CDH13, CETN4P, WBP2, MIR4767, ARL6IP6, RNF39, USP4, BRF2, NRBF2, PXN, RHCG, APRT, CFAP418, SS18L1, ZNF747, P4HA1, NCKIPSD, NCOA4, SNORD116-9, CCR10, CRIM1, KLHL12, MAP2K1,
C21orf58, CCNT2, TUBA1B, CLCN3, ZNF22-AS1, MDM2, TMEM92, NPHP3-AS1, MRPL23, PLEKHJ1, FEM1B, CNOT12, PRPF38B, CD6, MYO18A, SRPX, RGCC, SLFNL1, APBA2, EML5, VIPAS39, SPRY4, CCDC80, PTPN6, DNAH10,
NPM1, MAPKBP1, MCM3AP, ATAD2B, PAIP1, ZNF460, GAS1, ZSCAN20, IFITM5, CEACAM1, GJD3, PTK6, ATF7IP, POMP, VASP, ATP5MK, WNT1, MKNK1, ELF3, MIR4782, FGFR4, GNAS, WDR3, CGB1, ATOSB,
DCLRE1B, CCPG1, FBL, RPL27, CYP3A7, MB, TNFAIP3, MIR1243, ZNF578, TNRC18, DRC12, PRPF6, RPS20, SLC14A2, MIR1915, SCARNA11, FYB2, MAN1A1, PELI3, ZHX1-C8orf76, LOC286190, L2HGDH, ZDHHC5, RHOQ, YOD1,
LOC100132891, CEBPD, PLEKHA2, CLTA, CENPS-CORT, ZNF560, PCDH1, GRIA4, ZNF594, KDM1B, GGACT, NR0B1, TMEM44, LRIG3, ST13, DDX55, CREM, PRDM1, TYSND1, DLL4, AMPD3, CADM1, SLC38A2, MIR4761, QSER1,
COL13A1, GRIN3B, TBC1D8, MKS1, BLVRB, ANKAR, CT45A1, SPOCD1, ZNF442, AP5M1, YPEL2, GNPDA1, MIR614, ARF5, MEGF8, TPGS2, RPRML, UQCC3, MIR26A1, ZBTB21, CFAP299, ANKRD6, NSG2, RPL36, RSAD1,
IGFBP3, HNRNPH1, SPAG1, NECAB2, TAB1, LAMC3, ZNF212, ZNF34, KRTAP7-1, PIK3CA, BCL2L1, ARHGAP42, SOAT1, NUP43, CAV1, DENND2C, MPZL1, C11orf16, PKNOX2, FRMD6-AS1, CCDC117, VEZT, METTL25B, MIPEP, COG3,
PDS5A, ANKRD63, MOB3A, ELMO3, NTRK1, ATP6V1G2, IL12A, PCTP, ITGA6, STRA13, LYPD6, STEAP1, CCZ1, ZNF184, SH3KBP1, MIR670, VNN1, ADAM15, PTPRK, FAM50B, ACKR3, CCDC144A, TPH2, BASP1, TEN1-CDK3,
MRPL12, HAS2, P2RY13, TGFB3, C1RL, ANKIB1, XRCC5, SPAG8, MCM7, OTUD3, MIR4521, USP2, STAG1, MND1, SNORA10, GH2, PCDHGA10, VEGFD, SHISAL1, WIPF2, OSGIN1, LOC339593, GABRB1, ZNRF2, HAO2,
MTRES1, BLID, MREG, SNRPC, PCDHB14, C1orf220, TMPO, SAAL1, LRRK1, CFAP90, BOD1L1, EIF2B4, CDC27, CRH, PCDHGB6, ASF1A, TP53INP2, SNORD124, FUCA1, WDR89, GPR137C, DDAH1, AADAT, ECE2, PARK7,
SEPTIN7, POLR2C, TRIM8, HSD17B10, CHCHD10, PDCD11, ARL2, C12orf42, PARP1, FLJ42351, HEATR6, MCM3AP-AS1, CACNB3, LOC100129361, PPP1CB, BCAP31, PXT1, TOX4, ARHGAP27, GALK1, XRCC6, UNC5CL, LOC100132111, ARPC5L, BIVM,
HNRNPUL1, TPD52L1, HUNK, TRIM65, LINC00475, SDHA, LYSMD3, CAPRIN2, LKAAEAR1, SAT1, MIR100HG, SPG11, MIR564, H4C3, ITGA3, CARD8-AS1, POLR2D, PTP4A2, TPR, COLCA1, AJAP1, FGF2, EPHA1, DNAAF2, PPFIBP2,
ITPRIPL2, FBXL7, HM13, SLC19A1, CHGB, ARMC12, NAA80, SPAST, ZNF438, CPSF1, ARSB, ELAPOR1, GALNT18, ATF1, UCHL1, MTF2, TSPAN6, CCDC149, GDAP2, HSBP1L1, HIPK1, PTEN, SLC26A5, MRPL34, NAA15,
SNX16, PREP, SAXO4, METTL2B, LOC648987, CLUL1, SNHG20, HNRNPDL, LSG1, LOC642852, TESC, ASNSD1, TEC, YBEY, IL20, STRA8, GAS2L1, USP48, KCNA2, TCP11, AVPI1, CGB7, GUSBP2, ZNF219, AFDN-DT,
ISCA2, GGT7, NBPF10, NOB1, CCDC107, MINPP1, CTTNBP2NL, RRAGA, LOC283335, IKBKE, SPATA17, NLE1, PARL, TP53INP1, ADAMTSL2, SLC29A3, TTC21B, MIR4695, TMEM167B, NEU1, CHMP4A, KCNA7, MCF2L-AS1, SPEG, CNNM4,
RUBCN, H3C6, MCIDAS, ENOX1, CFAP58, VMA22, TRPV2, KCNJ6, FLT1, XPR1, DAD1, SUSD6, GYS1, EHD2, NOP14, FBXL13, TMBIM1, C16orf86, FRMD3, PCDHGB5, JADE3, ZNF691, KLHL30, PCDHGA4, TTLL3,
LDHC, ARPC3, ALG5, TIMM8B, LIX1, ADCK5, PRICKLE1, MEGF11, DCAF5, RRP8, RHOT2, ESYT1, CTNND1, SYNPO2, SLC44A3, UBE4B, PPIF, TAFA3, HPCAL1, ACOT2, MIDEAS, SNORA70, IL1RAP, MYH7B, TRADD,
FSIP2, MALL, CD14, DACT3, PMVK, TTC5, KATNBL1, HSDL1, WNT7B, ELN, EXT2, ATP1B3, FCHSD2, MRPL41, GLRA2, IRAG1-AS1, SGPP1, RAD54L, PCF11, ISY1, KMT2D, SPSB3, GPR150, RAB11FIP2, KIRREL3-AS3,
IREB2, LBX2, RBM39, CCDC87, EPHA6, H2AC20, UBE2Q1, AKR1B15, BAG3, H4C16, PITPNC1, KCTD15, H3-3A, SH3BGRL3, CEMIP2, CHRNA1, FBXL8, ESPL1, MLLT10P1, MIR138-1, LOC81691, ZC4H2, NTSR1, TUBGCP3, PCDHA2,
SNORD43, FLI1, KCTD19, TLR6, CLOCK, PDE9A, LINC01963, MPC1, HDDC3, CXCL12, DDX46, ZNF821, ARHGEF16, ACVR2A, ADPRS, SUN5, EFNB1, NSMCE4A, IQCK, SNORD116-3, MTX1, GUSBP1, ENKD1, BNIP2, SCARNA12,
ZFP14, SATL1, ZFP91, RFFL, TMEM63A, FGF9, LOC63930, SSR3, POU5F2, COL8A2, MBD5, CRYBG1, CDC42EP1, RTL8A, GABBR2, GPR35, THAP2, NYAP1, ZFP64, ADAMTS2, RAB34, TRMO, GLTPD2, CENATAC, EID2B,
CTSO, UBE2A, HTR7, GPSM2, MAGI1, PSORS1C2, CKLF, IRGM, STK25, NMUR1, NDUFA6, EMID1, RASSF5, KIF9, MRPL54, FMC1, B3GALT6, KCTD20, KISS1R, SNORA17A, MIR3614, LOC100507577, TMEM106A, NKAIN2, GCFC2,
PKP4, TNS1, ACTB, STXBP3, GARIN1A, RRS1, SELENOS, FAM43A, P3H3, SPR, CDC37L1, NHERF1, LINC00207, POU2AF3, PHACTR4, PCGF5, LINC01551, STAU2, NOL7, HEBP2, ZDHHC22, HES1, CIART, LRRC71, SHB,
POLR3H, IER2, PSG6, KDM1A, CDK17, EIF2D, SLC25A22, EVC, MIR211, CA13, RINT1, ZNF746, NMRK1, RNU4ATAC, YTHDF2, ALAD, WDR97, ADIRF, BMF, CTSL, ZNF280C, FAM168A, MST1P2, DDX6, MINAR1,
ZNF611, ALDH3A2, PPFIA3, ACRV1, PDRG1, DHRS13, CAPN10, C1S, TRIM17, RAD51L3-RFFL, PPIL6, MIR548Q, MYL6, GDF15, ACCS, GBX1, NTRK3, LYST, COG1, MUCL3, PHLDB3, SNORD83A, CAPN7, INSM2, ZSWIM4,
CTXN1, DAG1, KCNH8, ATP6V1F, PFDN2, H1-10, CPNE2, BNIP1, ACVR1, STXBP4, STMP1, SMCO4, FAM3C, SUGCT, NOL9, CA14, KDELR3, LCN2, TRAF6, GULP1, NGDN, SWAP70, TTC33, PHLPP1, DENND4B,
RHOC, ZBTB33, ANAPC10, NR6A1, MRPL51, TBC1D4, CARNMT1, RUFY2, SDHD, TBCE, CPNE3, DSEL, ANKRD37, WDR82, SLC35E4, PLXNA2, CNTNAP1, FXN, MMP11, ERAP1, TREX1, SLC27A2, SNORA71D, SYMPK, WNT7A,
ANKRD18DP, IRGQ, KCNS2, ATL2, RSF1, LINC00160, APOB, METTL17, UGP2, MIR202, TCAF1, CPN2, FMNL3, SNAPC3, RAD52, FAM156A, PXDC1, COL1A1, ISG20, IER3, TEN1, DENND6B, HPCA, SLIT3, MMP16,
ARPC4, ICA1L, LOC727710, GPRIN1, SLC52A3, MTMR9, RGS9, SIAH2, AGRN, IGF2, BGN, FIGN, CREB3L4, LACTB, UBE2R2, LOC100507140, LHFPL6, TP53BP2, BPGM, APLP2, METAP1, MSL1, THADA, CAMLG, PFN3,
HASPIN, AP1AR, RBIS, BEND6, STEAP1B, HOXB5, SIK1, PAFAH2, KIF26A, H2BC8, PIGF, RNASE4, ANKRD34A, POLR2I, SNAI2, ACADVL, LOC100130417, RASGRF2, DNAAF3, TRIM3, MPV17L2, DNMBP, SEPT5-GP1BB, PPP6R2, GNAS-AS1,
TRRAP, NCOA3, ALKBH5, TMEFF2, RNF150, GAA, PARP6, DNM2, TIPRL, NPFF, POLR3A, MIR942, U2AF1, PRMT1, GPRC5A, IRF2BPL, CCZ1B, MRGPRG-AS1, UQCRB, RPL10L, SUSD2, LOC100128164, FGFR1, DESI2, DHX34,
TMEM201, ARPC5, GBA1LP, NR2C1, LOC284837, CACNA1S, ALKBH6, BAK1, PCDHB2, ANKRD2, DOC2GP, SNAR-G2, ACBD7, EML6, MCTP1, TSEN2, ABHD3, FZD7, TPBG, GRIN2C, RAB8A, PSTK, STAG2, CARINH, ITLN2,
MED20, PDS5B, RTKN, HEATR3, DIRC3, GDF1, TTLL4, RRH, TFAP2C, BICRA, BRPF3, CHAC2, UNC45A, SLC37A4, DCTN6, FCN3, FGFRL1, RHOT1, MAP4K5, LZTS2, PINK1, NSUN4, GDE1, SLC25A38, KCNB1,
ADPGK, WWTR1-AS1, ZNF703, SLC16A9, TYRO3, DYNLT4, CXCL17, MIR92B, ESPN, PCDHGB4, MYL6B, OR51I2, SULT1A2, SEC31B, MIR33B, VNN3P, HMGA1, SDC2, PRPF40B, MIR3925, THAP8, CHPF, SH2D5, NDUFC1, PRRX1,
CYREN, PPAT, FST, IL17D, EPRS1, PNOC, PLXNA4, TSC22D2, MIR3158-2, UBR2, VSIR, SLC61A1, COPS8, MMAA, NRF1, MIR663A, CENPM, ABLIM3, SH3GLB1, CDKN2A, POLR3B, MAT2A, SEC14L5, MAN2A2, NFKBIL1,
ZNF20, ITM2C, FAM225A, RNF24, NHLRC1, ABHD17C, MOB1A, SVIL, MIR4488, DYNLL1, HPD, KCNQ4, ATAD2, TK1, KIZ, CBX4, TRIM47, BEND3, ALDH7A1, RCCD1, SLC9A1, POP7, FOXN2, LMCD1, C3orf36,
XXYLT1, BICDL2, MIR762, MIR615, PLK2, FBXO7, B3GAT2, SGCZ, ZNF383, DHRS7, NR4A1, PJA2, TSPAN15, LOC100505622, ARHGAP10, PAQR4, NIPAL1, THBD, FAM171A2, ANKRD20A3P, LOC653486, DDX23, CEACAM6, ADAMTS17, CDC42BPG,
CCNT1, CBLN2, FABP5, CA2, RAC3, GCG, SEC61A2, EIF4E2, MTHFD1L, IGSF8, FAM221A, NUDT19, SKIC3, ABCA15P, LOC439994, EXOSC8, LSS, PPM1F, POLQ, ABCA2, TIGD6, EHD1, GALNT2, ATXN3, CGB2,
CEP135, ATL3, ANGEL1, ZC3H10, GRK2, EXTL3, MIR3130-2, MIR145, RNASEH2B, RPS26, CTTNBP2, RASSF8, METTL8, CEMIP, RPP30, CEACAM8, CENPB, IDNK, MTFR1, PANK2, MIR484, ECI1, EME2, FGF19, USF2,
ZNF266, PAX9, GDNF, JKAMP, C1RL-AS1, SMPD2, XKR8, FRMD5, LPAR1, ZNF701, HACD1, NTN5, POLR1A, TMPRSS9, TTPAL, RAB1B, VCL, MYH16, PLOD3, NTS, TMEM161A, RDH5, CLPB, CPE, NCKAP1,
AP4B1, FNDC3B, MIR4500HG, SLC39A1, LOC100192426, ATCAY, CNPY1, AP4E1, LRP11, SMOC1, BCAR3, CFAP276, TSC22D4, SLC36A4, HOXB7, HINT2, PPDPF, PSMD9, ERCC5, PARP10, GALNT16, CNN3, ABCD1, SLC12A2, ATG2A,
ZNF540, HSPA2, RBM22, KMT2E, HEXIM1, UBE2L6, PCDHB5, RPL26, FKBP10, APOBEC3C, ZNF511, CRYBB2P1, PCDHB11, ARHGEF2, OLFML2B, COQ10A, RAP2C, PDE5A, U2AF2, VBP1, TRABD2A, GLB1L3, MSL3, TMEM114, NKX2-1,
NOTUM, FAM229B, HSD17B11, STAT6, CNMD, MIR3130-1, DAPK2, TFAP4, CDC25B, KLHL18, ELL3, PRDM8, NT5C1A, RPS17, PTPN11, PCDH12, LOC285847, PPP2CB, MICAL2, STK11, JAK2, ESRRA, MS4A8, RASL11A, BACE2,
TIMM22, LCN8, ATP9A, DIP2B, LRRC49, TMBIM6, RDH10, SNX30, TBC1D9B, LDAF1, BBS12, DUSP18, SPMIP4, ALG10B, SLC30A9, ZDHHC18, WWOX, NSG1, ITGA9, CCDC73, MIR770, NPC1, DMAC2L, EEF2K, SENP1,
NUDT22, ARPC4-TTLL3, THAP10, FADS1, LINC00574, MC3R, BTN2A3P, EML3, SNORD36A, CPNE4, YTHDF1, GTF2H2C, ST8SIA1, IBA57, IL6R, PRDM5, FOSL2, ZSCAN25, NEMF, CDK9, OTOP2, RGPD8, NAPB, EPOR, IDUA,
GSDMB, COX15, POLR3G, DLL3, CENPL, ATXN1, ATP6V1D, BDH2, LRRC34, LLGL2, C8G, PRAME, DPH7, SAA3P, PARP3, FASN, ATXN7L3B, ZNF878, RPS4X, ZNF274, RPUSD2, AAAS, APMAP, CEP162, ANKRD10,
SMIM29, NMT2, ATP5MG, P3H1, EIF4EBP1, LETM2, DRAM1, C14orf119, MIR152, POU4F1, SUFU, PHLDA1, CST9, CAMK2D, RAB43, HOOK2, EPCIP-AS1, MTRNR2L1, DNER, SLC35B2, ALS2CL, ABR, GET4, ERI2, KLHL8,
ZW10, FGF18, COPZ2, MIR3913-2, COPS5, MIR1322, ACAD11, TSC22D3, ABTB2, QPCT, POU2F1, GAREM2, KPTN, INSL6, BEST4, BCL7C, AIP, MYO1F, TACR1, RNLS, GMPPA, POM121L2, COL26A1, MIR4514, SLC2A4,
PLEKHA8P1, HARBI1, CPS1-IT1, IFT27, MIR1306, TEX55, PLEKHG1, POFUT3, CIZ1, PRDX2, MOBP, NOXA1, KIF1B, ALDOC, ABHD18, ROR2, PPP3R1, PODNL1, NUFIP1, VPS4A, RNF146, C1QTNF1, H3C7, SNX18, PRMT5,
CCDC127, CSNK1A1, MINDY1, TDRD3, HSD3B7, MAP3K6, GATAD1, MIR449C, MIR3907, CSHL1, SMIM12, SYNRG, PRKAB2, BMPR2, CBL, HMGB3P1, MROH8, CDKN1C, PDE11A, SVIP, HNF1A-AS1, HTR1B, MAP7, ZNF684, SYNM,
POFUT1, FIBCD1, BCAS4, UQCC4, CCDC148, RAB11FIP5, CIB2, CLIP3, RCOR1, PEBP4, PCDHGA6, CDKN2B, SERPINE2, BICD1, SLC16A14, FADS2, CDC37, COL14A1, CDKN2A-AS1, SARS2, DUSP4, AMIGO3, PLCB3, TNS3, BTG1,
SCARNA20, LINC00466, GPR17, ASF1B, GFOD1, WNT2B, CKB, DYNC2H1, CXXC1, TRIM14, RMRP, IFT38, SNHG7, POLR1G, TIPARP, MIF, EPHB4, SFR1, RFK, ODR4, ERGIC1, ISG20L2, CLN3, ZNF761, RGS20,
SLC37A2, LOC100130093, TXNDC9, METTL25, SULF2, GPATCH2, TMEM145, PPP2R5E, HIF1AN, PER2, RPL24, LOC283731, E2F1, CDS2, ZNF503, SLC11A2, PIR, AANAT, SEC13, LEO1, GEM, ZCCHC9, ATP5ME, HINT3, INKA2,
SMCR5, EVC2, ARK2N, PAGR1, CACYBP, CHSY1, PXDNL, PPME1, CFAP251, SERPINA7, POLDIP3, CEBPA, PSD3, CATSPER4, UBTD2, MTF1, ABCA17P, KIFC2, ERLIN2, PIK3AP1, CCDC124, PCBP2, PSMG2, GPR108, LOC100287042,
SCO2, TMEM272, MIR27A, SMS, CNDP2, HBEGF, B4GALNT1, ANXA2R, MMP17, FBLN1, NADK2, ABHD14A, SLC25A23, PDLIM1, MIR769, SACK1D, LRRFIP2, MYC, CDC42EP4, BCAT2, SNAI1, ANTKMT, MYO1D, ORC4, CGRRF1,
PTH2, PINX1, NCOA2, GJC3, KIFC3, ZNF559, PCM1, GPN3, TFE3, ZNF772, TUBE1, CDYL2, SLC25A42, MOB3B, MME, LOC100507600, PFKP, ATP8B2, HAUS3, PYGB, CFLAR-AS1, CATSPERD, POMK, CEP70, CCS
